GO term: regulation of tRNA processing
Species: Saccharomyces cerevisiae S288C
Database: Gene Ontology annotations
Description: Any process that modulates the frequency, rate or extent of tRNA processing.
Identifier: GO:2000235
Synonyms: regulation of tRNA maturation
Parent terms: is a regulation of gene expression; is a regulation of tRNA metabolic process
Regulates: regulates tRNA processing
Child terms with annotated genes: regulation of tRNA methylation (1); positive regulation of tRNA processing (1)
Aspect: biological process
Evidence codes: IMP mutant phenotype

Genes annotated directly (1):
- RSP5 (NEDD4 family E3 ubiquitin-protein ligase): involved in, IMP PMID:14608372

Further genes annotated to more specific terms (1):
- SES1 (serine--tRNA ligase SES1)
